PMC8017594-LSA-2019-00332 Table S3 Table 14.xls-kalirin-GEF1- RAC1-inh DEGs-kalirin-GEF1 Inhibitor 2 NPPD 4 uM KALRN
Homo sapiens, Enrichr library Rummagene kinases

Study: PMC8017594
Set type: gene sets mined from supplementary tables of open-access papers
Resource: https://rummagene.com/

Genes (346):
AARS1, ADAMTS9, ADNP2, AGAP1, AKAP10, AKAP11, AKAP17A, AKAP17BP, AKAP9, ALDH1B1, ALKBH1, ANKRD40, ANKS1A, APEX1, APH1B, APOO, ARHGEF10, ARL6IP6, ARPC4, BBS2, BEND6, BICD2, BTF3, C2CD2, CACHD1,
CAMSAP2, CCDC136, CCDC174, CCDC25, CCDC68, CCDC82, CCSER1, CDK5RAP1, CDKN2C, CENPW, CEP85L, CERK, CHCHD3, CHCHD4, CHGA, CHMP3, CIPC, CMPK2, CNTROB, COA7, COL25A1, COX16, CPE, CSNK1E, CYB5R5,
CYLD, CYP2U1, CYREN, DBI, DBNL, DCAF5, DCTN3, DDA1, DDHD1, DDHD2, DDX55, DEDD, DHCR24, DNAJC3, DOCK5, DOK6, DOP1A, DPH6, DST, EARS2, EBF1, EHMT1, EIF4E3, EMC4, ENDOD1,
EPM2AIP1, ERCC5, ESYT2, ETV1, FAM120B, FAM76B, FAM78B, FAR2, FASTKD5, FBLL1, FDFT1, FGF14, FHL1, FKBP9, FNIP2, FOXK1, FST, FUT8, GLIPR1, GNA12, GNG4, GPR75, GRID1, HAND1, HECA,
HFM1, HNRNPL, HPCAL1, HSPA8, HYLS1, ICA1L, IFFO2, IFI44, IFT38, IFT52, IFTAP, IGF2BP3, IMP4, ITGB1BP1, ITM2B, ITPKB, JMJD6, JMY, JPT1, KCTD1, KDSR, KIF18B, KIF6, KLHL13, KLHL7,
LAMTOR5, LCMT2, LEPROT, LIFR, LIPT1, LNPEP, LRCH2, LRP12, LRP8, LRRC2, LRRC37A, LRRC37A2, LRRC37A3, LRRC37B, LRRN3, LSM11, LSM6, LYSMD1, LZTFL1, MAFG, MAGI1, MAK, MAP1LC3B, MAP1LC3B2, MAP4K4,
MAPK14, MAPK9, MARS2, MBLAC2, MBOAT1, MECP2, MGMT, MKRN1, MKRN4P, MMUT, MPDZ, MRM3, MRPL33, MRPL35, MRPL4, MRPS15, MRPS22, MRPS5, MXD1, NCAPD3, NCOA3, NCOR1, NDFIP1, NDNF, NDUFA1,
NDUFC1, NDUFV2, NECAP1, NET1, NFYA, NIP7, NME5, NNT, NSUN2, OGA, ORMDL2, OSBPL11, PABIR1, PAFAH1B1, PAN3, PAQR5, PARP11, PCCA, PCF11, PDCL, PEX6, PGM2, PIGB, PLCB1, PLIN2,
PLSCR1, POLD3, POLH, POLR3K, PPIB, PPM1F, PPME1, PRAG1, PRICKLE1, PSME1, PTEN, PTP4A1, PTRH2, QTMAN, RAB3B, RAB9B, RBBP6, RBIS, RBM15B, RCC1L, RCCD1, RCOR3, RETREG1, RFXAP, RGS5,
RIMBP2, RNF103-CHMP3, RNF112, RNF152, RNF25, RNFT2, RPA1, RPAP1, RPLP1, RPS3, RRAS2, RSL24D1, RSU1, RTTN, S100PBP, SCML2, SCUBE1, SEC22B, SEC63, SERINC3, SESN3, SETMAR, SH3BP4, SH3GL3, SIAH1,
SIK2, SIX4, SKIC8, SLC20A1, SLC25A4, SLC25A5, SLC36A1, SLC39A11, SLC3A1, SLC4A1AP, SLC52A1, SLC52A2, SLC7A6, SLC8A1, SLCO5A1, SLIT2, SLK, SNRPC, SNTB1, SNX17, SNX9, SP1, SPARCL1, SPEF2, SPG11,
SPRING1, SQLE, SRSF4, SRSF8, SSH1, ST6GALNAC5, ST8SIA4, STAMBPL1, STIP1, STK25, STK35, STRBP, STXBP5L, SUSD1, TADA1, TAF11, TAP2, TAPT1, TBC1D1, TBL2, TENM3, TFB1M, TIMM17A, TIMM8A, TLN2,
TMED8, TMEM138, TMEM183A, TMEM183BP, TMSB4X, TOMM7, TPST1, TPTEP2-CSNK1E, TRAF6, TRIM25, TRMT6, TRO, TRPC1, TSPAN2, UBL5, UBN1, ULK2, UNC13A, UNC13C, UNC80, URB2, USP36, USP53, UVRAG, UXS1,
VIP, WDR20, WDR48, WDR76, WDSUB1, WSB2, WWC1, YIPF6, ZBBX, ZBED4, ZDHHC6, ZFHX4, ZKSCAN7, ZMYM2, ZNF382, ZNF445, ZNF516, ZNF585A, ZNF585B, ZNF852, ZWINT
